GO term: cytoskeleton
Species: Dictyostelium discoideum
Database: Gene Ontology annotations
Description: A cellular structure that forms the internal framework of eukaryotic and prokaryotic cells. The cytoskeleton includes intermediate filaments, microfilaments, microtubules, the microtrabecular lattice, and other structures characterized by a polymeric filamentous nature and long-range order within the cell. The various elements of the cytoskeleton not only serve in the maintenance of cellular shape but also have roles in other cellular functions, including cellular movement, cell division, endocytosis, and movement of organelles.
Identifier: GO:0005856
Parent terms: is a intracellular membraneless organelle
Child terms with annotated genes: actin cytoskeleton (190); microtubule cytoskeleton (145); cortical cytoskeleton (80); intermediate filament cytoskeleton (2); polymeric cytoskeletal fiber (92)
Aspect: cellular component
Evidence codes: IBA biological aspect of ancestor; IDA direct assay; IEA electronic annotation; ISS sequence or structural similarity

Genes annotated directly (11):
- cct3 (chaperonin containing TCP1 gamma subunit): located in, ISS
- DDB_G0281499 (vinculin-related protein): is active in, IBA | located in, IDA PMID:22588127
- forC (actin binding protein): is active in, IBA | located in, IEA
- gxcDD (Arf GTPase activating protein): located in, IDA PMID:17584488
- mhcA (myosin II heavy chain): is active in, IDA PMID:2578450
- ndkC-1 (NDP kinase): located in, IDA PMID:8816286
- ndkC-2 (NDP kinase): located in, IDA PMID:8816286
- pakA (PAKA subfamily protein kinase): located in, IDA PMID:10545500; IEA
- rps4 (40S ribosomal protein S4): located in, IDA PMID:22363460
- tubA (alpha tubulin): located in, IDA PMID:6352709; IEA
- tubB (beta tubulin): located in, IDA PMID:6352709; IEA

Genes annotated directly: located in, IEA (136):
abpD, abpE-1, abpE-2, abpF, acpA, acpB, act1, act10, act11, act12, act13, act14, act15, act16, act17, act18, act19, act2, act20, act21, act22, act23, act24, act25, act26,
act27, act28, act29, act3, act32, act4, act5, act6, act7, act8, act9, arcA, arcB, arcC, arcD, arcE, arkA, arpA, arpB, arpC, arpD, arpE, arpF, arpG, arpH,
cbpC, coaA, cofA, cofB, cofC-1, cofC-2, cofD-1, cofD-2, cofE, cofF, comA, corB, ctxA, ctxB, Dd5P1, DDB_G0271812, DDB_G0272811, DDB_G0276805, DDB_G0277115, DDB_G0277615, DDB_G0278793, DDB_G0282223, DDB_G0283827, DDB_G0287165, DDB_G0289033,
DDB_G0295683, dhcA, dicA, dlcA, dlcB, dlcC, dwwA, dynA, dynB, dync1li1, dynE, dynF, forH, gphn, gxcU, gxcV, gxcW, gxcX, hook, hspc300, kif1, kif10, kif11, kif12, kif13,
kif3, kif4, kif5, kif6, kif7, kif8, kif9, limB, limC, limD1, limE, lis1, mtaA, myoG, myoI, nudc, pakB, paxB, proA, proB, proC, scrA, spkA-1, spkA-2, talA,
talB, tbcA, tbcB, tbcE, trap1, tsuA, twfA, vasP, vilA, vilB, wasA

Genes annotated directly: is active in, IBA (33):
- racG (Rho GTPase)
- racJ (Rho GTPase)
- racB (Rho GTPase)
- racD (Rho GTPase)
- DDB_G0272182 (hypothetical protein)
- forI (hypothetical protein)
- rac1A (Rho GTPase)
- ahhA (alpha adducin)
- gemA (Ras-related GTPase)
- racE (Rho GTPase)
- fip-2 (filament-interacting protein)
- racN (Rho GTPase)
- dyrk2 (DYRK family protein kinase)
- racI (Rho GTPase)
- vinA (vinculin A)
- fip-1 (filament-interacting protein)
- racH (Rho GTPase)
- racQ (Rho GTPase)
- racP (Rho GTPase)
- racF2 (Rho GTPase)
- DDB_G0272322 (hypothetical protein)
- rac1C (Rho GTPase)
- racL (Rho GTPase)
- rac1B (Rho GTPase)
- racC (Rho GTPase)
- racA (Rho GTPase)
- racO (Rho GTPase)
- DDB_G0290305 (hypothetical protein)
- DDB_G0287113 (hypothetical protein)
- forJ (hypothetical protein)
- racF1 (Rho GTPase)
- forG (actin binding protein)
- racM (Rho GTPase)

Further genes annotated to more specific terms (200):
aarA, abiA, abpA, abpB, abpC, act31, act33, ak1, arl2, atg9, aurK, bloc1s2, bub2, cadA, cak1-1, cak1-2, calB, carmil, cbpA, cbpB, cdk5, cenA, cenB, ChLim, clasp,
corA, csaA, cycB, DAip1, DDB_G0267918, DDB_G0267974, DDB_G0268062, DDB_G0269404, DDB_G0270132, DDB_G0270134, DDB_G0270150, DDB_G0272368, DDB_G0272620, DDB_G0274013, DDB_G0274805, DDB_G0274997, DDB_G0275495, DDB_G0275731, DDB_G0275861, DDB_G0276005, DDB_G0276109, DDB_G0276689, DDB_G0277077, DDB_G0277133, DDB_G0277799,
DDB_G0278809, DDB_G0278845, DDB_G0278903, DDB_G0279449, DDB_G0279649, DDB_G0280205, DDB_G0280249, DDB_G0281049, DDB_G0281111, DDB_G0281541, DDB_G0281669, DDB_G0281803, DDB_G0281889, DDB_G0282485, DDB_G0282851, DDB_G0282859, DDB_G0283111, DDB_G0283441, DDB_G0283837, DDB_G0284219, DDB_G0284957, DDB_G0285287, DDB_G0285313, DDB_G0286065, DDB_G0286713,
DDB_G0287875, DDB_G0288241, DDB_G0289161, DDB_G0289429, DDB_G0289701, DDB_G0290325, DDB_G0290509, DDB_G0290575, DDB_G0290593, DDB_G0290921, DDB_G0292142, DDB_G0292354, DDB_G0293032, DDB_G0293498, DDB_G0293544, DDB_G0293708, DDB_G0294557, DDB_G0295733, dlpA, dlpB, dlpC, dymA, dymB, dynC, dynD,
eb1, efaAI, efaAII, eif3d, elmoE, enlA, exoc4, fam96B, fia, fimA, fimD, forA, forB, forD, forE, forF, frmA, frpA, ftcd, fttB, gapA, gmfA, gnrA, gnrB, gnrC,
gpbB, gskA, H3v1, hatA, hatB, hatC, hipA, hspB, hspE-1, hspE-2, icpA, kif2, mad1, mhkA, mhkB, mhkC, mhkD, mlcB, mlcD, mlcE, mlcR, mps1, myoA, myoB, myoC,
myoD, myoE, myoF, myoH, myoJ, myoK, myoM, napA, ndrA, ndrC, ndrD, nek2, ngap, nudE, numA, nup93, orcB, pats1, phr2AB, pirA, pkaC, pkaR, pldB, plk, ponA,
pppA, psaA, ranA, sadA, sahA, sbds, scy1, sepA, sevA, sgcA, spc97, spc98, spg1, sun1, svkA, tacc1, tubC, uae1, vilC, vilD, vps16, vps18, xrcc2, zipA, zizA
